Organism: Homo sapiens
Source: Harmonizome dataset CCLE Cell Line Gene Expression Profiles
Set type: cell line
Association: gene-cell line associations by differential expression of gene across cell lines
Measurement: gene expression by microarray

High expression (624):
PNOC, POSTN, CABP1, CNTN4, LOC100506851, PYGM, SCN9A, MYH15, S1PR1, HAPLN2, CIMIP6, LOC283038, C1QC, NYAP1, ENAM, BCO2, CAPN11, MDGA2, LOC286178, TGM3, NDFIP1, LINC01599, ARHGEF3, COL11A1, SALL2,
LRP8, KLHDC8A, RPL23AP32, KTN1, PIP4P2, PIERCE1, MTUS2, ZNF488, ITM2B, IREB2, SLC5A3, CORO2A, GPHA2, LOC100506790, TRMT11, FZD7, NETO2, CASP1, RIPK1, PTS, PWWP2A, SEC23A, SEMA4F, WRNIP1, TSPYL2,
PCDHGB7, CDC42EP4, CACNG8, CD177, HTN3, LOC401134, PTCH1, LOC440704, LINC00523, GPBAR1, PAX2, RANBP3L, AMBN, NPY6RP, CNTNAP4, MYOT, ABCA8, PMP2, LMNTD2, TMX4, LMOD3, NOX3, LOC729506, SEMA3E, CHRNB3,
SSTR5, ABCC12, AMELY, IRF2BPL, LINC00482, ACSL3, LOC692247, CBR4, CA11, AGFG2, KLHDC10, PKDCC, CARD16, PCDHAC1, HS2ST1, C16orf82, LINC00311, CCDC89, TJP1, PPP1R26, OSTC, ERO1B, LOC100652824, PROK1, EDARADD,
FREM1, STXBP5L, SERPINB6, ACP4, CACNG7, STX1B, SNORD114-3, AMOTL1, ARL4D, FRMD4B, CYB5B, WDR44, KCNMB4, ZNF154, ALS2, F2RL2, SLC35F5, APOBEC3C, RAB17, PABPC4L, HPGD, ANKEF1, GASK1B, RIC8B, TLX1,
SLF2, UTS2B, ARHGAP28, HAPLN1, STATH, LINC00545, FDCSP, IAPP, GRIA4, LRRN4, ASZ1, FAM43B, LHX2, ATP13A2, NOVA1, CNIH3, NAPEPLD, SOCS6, IDI2, CRABP2, LOC100505978, REPS2, RHOBTB2, CTXN1, NMUR1,
CEP19, DIPK2A, KNCN, HADHB, MICU3, TBC1D32, TEX101, A1BG-AS1, CSN3, MMRN1, CSN2, NXPH2, STAB2, CUBN, AQP4, FABP4, PPP1R12B, OTUD3, RTN4RL1, TSPYL1, ANOS1, MGARP, STRA6, ALDH1A1, ERCC6L2-AS1,
KIFAP3, ITGA8, MYLK4, ZNF768, LONRF2, BRINP3, LAMB4, NR5A2, ASB4, SMCO3, KCNE1, CECR7, SLC29A1, CCDC50, ISYNA1, MTUS1, MED4, THSD4, CASP12, LMO4, FBXO8, IBTK, PREPL, WNT2, MEOX1,
RPE65, HOXD12, WWC2, B4GALNT4, LRFN5, TRDN, MEG3, CCDC8, CSMD3, TRIML1, LOC100507462, HMGN3, FREY1, FGFR1, BBX, LOC100506388, SNORD8, RAI1, FLJ30679, OR1F1, GTF2E1, ERMP1, STX18, JRKL, FRMD8,
HPS3, NR2C1, MCHR1, RTTN, RGS5, KCNMA1, SPINK6, CA14, PDE7B, ART4, SAMD15, EDRF1, GJA10, RAD18, ACACB, FATE1, PDE6H, MEST, LYSMD3, UNC119B, TLE2, WDR17, FGF14, ATP2B1, CACNB1,
AMER1, WT1, SLC25A37, CDH10, APAF1, ODF2L, FGF20, LINC02905, DOK1, OR2F2, ALDH7A1, PBX2, TTLL2, TCF24, EGFEM1P, PPM1B, RESF1, GLI2, NFAT5, LUZP2, CACNG6, LCA5, ZNF541, SH3BP5, DIXDC1,
LEP, ADIG, ATP6V0D2, RTBDN, ALKAL2, RMST, CALY, MYRFL, ITPR1, DGKB, PDGFRL, FAM110B, SCARA5, FGF8, EPHA5, UNC13A, ZC3H7A, GLIS1, PDS5B, BICD1, LILRA5, RDH10, ACTR3, DLX1, WFDC10A,
WNT9B, CDH12, WLS, JPH3, LRP1B, SSPN, ZNF876P, ATN1, DNAAF11, SIN3B, EML4, MFAP2, LOC100506691, DACH1, MOSPD1, DLX2, TBX2, TCEAL9, TGFB3, ITGB1BP1, MSX1, NCR1, ZNF236, ELMO1, WNT6,
TRIM55, CPT1C, HTN1, SLC4A9, SLC45A1, TXNDC2, CHRNA3, TEK, DLGAP5, COL3A1, TSNAXIP1, RAD54B, PAQR3, NR2E3, BRWD3, CYP4F8, HLTF, ACTRT3, DNAH10, CDH7, GNAT3, FAM169A, SYNPO, CASP16P, TTC23L,
BCHE, CNOT2, PRB1, CASP7, ODAM, SERPINB9, ZNF721, COL5A2, NR4A2, KREMEN2, RGS13, CHD9, DISC1, RPS6KA3, SSC5D, LOXL3, HOXC8, TLE6, SELENOI, PDE5A, KATNAL1, MATN1, MAP3K12, WFDC13, STAU2,
EXOC2, GATA4, DIRAS1, FHIP1A, CFAP20DC, ISLR, MAMSTR, EFNB3, GNG3, TP53TG5, GPR162, RAX2, TYRP1, LOC286059, UNC5C, CAPS2, LYZL4, PLCB1, H6PD, POC1B, ZNF764, SMTNL1, XAGE3, PRRG3, ZAP70,
PDHX, CDIN1, LINC00310, LOXHD1, PDHA2, SNAI1, TRA2A, MPP2, MYPN, VIPR1, PSAPL1, APRG1, MGP, RSPH4A, CA7, RBMY2FP, DEFB119, FOXI1, PCDH9, PRTG, LINC01549, LOC100507403, RGS2, CCDC146, NMBR,
RSPH9, PPFIA3, CST11, NPR1, ADORA1, DNM3OS, CDKL2, KLK3, SLC30A5, LILRB5, SYNJ2BP, KCNK2, KCTD1, ZIC2, LOC286114, DCTPP1, SLC1A3, GLI1, HUS1B, TCEAL7, ELOVL4, CCNYL2, TASOR, LOC157273, TTC8,
STXBP5, SLC2A2, FBXO27, CPOX, CEP44, WWP1, KRABD5, WNT8A, HAND2-AS1, BRMS1L, ANGEL1, SLC44A1, SMARCA1, CPED1, TMPO, TSPEAR-AS2, LHX1, SFMBT2, PDE4A, TMEM132E, RBM43, TIAM1, ITGAV, CPA2, HHIP,
EP300, LIX1, FBXW7, ACOT12, SLC10A2, LAG3, PHIP, DCAF6, HOXC11, NEMF, TLR8, DRICH1, HHIPL2, SPART, SIDT2, MYO1H, DICER1, LHX4, CADM2, YPEL2, LRRTM4, SORBS1, PLAT, IQCH, LINC00158,
VTN, CALCRL, BDP1, DYNC2H1, CFAP91, NUMB, CASP5, DLD, EXTL2, CACNA1G, MEIS2, PDP2, TNFRSF1B, NLGN1, SAXO6, EPHA4, VSIG10L, LRTM2, MAP3K1, SCN2A, TEX13A, MAPRE2, MYH2, RERG, HAND2,
KRT85, CFAP206, HGF, MAGI1-IT1, CIPC, ARHGAP5, CYP2A6, FBXO22, ZNF474, FBXO2, GPR158, BAMBI, ABCC2, FANCC, CASP8, RIPOR3, LINC00305, LOC100507564, TRAFD1, AHCTF1, RHOU, SPTBN1, ANKRD34A, KIF19, AMDHD1,
LOC100505555, HSD17B11, SPATA31F2P, LOC728084, BAALC-AS2, HOXC9, GARIN4, SLC23A2, TUBB2A, RCAN1, SEMA4G, KRR1, SCN3A, LOC145694, PAK5, NOS3, DPEP3, PROCR, TBC1D12, GLP1R, SIK2, SOX14, OSTM1-AS1, YES1, DZIP1,
CYP26A1, BPIFA4P, GPR15, WIF1, ZIC5, POU4F3, SPATA25, LOC100506679, TERF2IP, NR2F2, DZIP3, PEG10, SALL4, C14orf180, PRAC1, ZNF436, SLC25A18, GNPDA1, NIPA1, APOLD1, GOPC, LGALS8, NOTCH4, CRISP3, LURAP1L,
RAB31, MYO3B, STARD13, LOC100288123, NPTX1, MALRD1, PTPN12, CFTR, IFT43, SOX9, CARMIL3, TUBA8, TRPC1, ANK2, C6orf118, PTPRD, TNNT2, CFAP300, STRN3, NAV3, FCRL3, NR2F1, VAPA, LOC339166

Low expression (274):
SPECC1L, PGRMC1, COMMD3, MIF, ADCK5, VPS28, TSPAN14, PTPMT1, ZMIZ1, DDT, CRADD, ARHGAP1, SMARCB1, RYBP, BTG1, CABIN1, PRPS2, GIN1, CD58, ATG13, SEPTIN9, PMF1, COQ3, CD1A, TAGLN2,
AXDND1, MRPS18A, BCR, MID1IP1, ETV2, NLRP3, SCAND1, PIGT, PAM, STK17B, MAPKAPK2, CAMK2G, CERS2, LRRC8D, SLC25A24, URGCP, OR7A10, TMEM134, NCK2, STK17A, CRNDE, OTX2, TMEM65, JTB, SLC9A8,
C12orf75, PLEKHA2, MRPL54, IL13RA2, DKFZP586I1420, DPM1, SCAMP3, CDK17, OSER1, RAD23A, PRKY, ALG3, INPP5K, ZNF503-AS1, SMCO4, DGAT1, HIVEP1, MAP3K20, TOM1, GGH, PAFAH2, IFFO2, RXFP1, DHRSX, EZR,
MAP2K1, CYB5R1, KCNMB2, OSBPL3, KLK1, LTBP3, RTF2, SLC3A2, SMAD1, CTSC, SLC7A11, UFC1, LOC401052, TMEM126A, CPNE2, CDK5RAP1, SPZ1, PRR23E, ASB13, LOC644794, ZSWIM6, RNF141, URM1, CHMP2A, ZDHHC8BP,
CTNND2, PMAIP1, ZC3H3, TGFBR1, NIN, SOX4, ZNRF2, NFIL3, MIF4GD, ROR2, ANXA10, CAMK2D, COASY, ST6GALNAC5, MAP6D1, SUPT4H1, DTNBP1, ZNF524, ZNF22, LHFPL2, CYP21A2, ZFAND2A, RIOX1, FHIP2A, NUDT4,
RNF169, TXLNB, TRIB3, PCGF5, PEA15, PHLPP1, STAT5B, TYRO3, ZSCAN4, ZC3H12D, ASPSCR1, BBOX1, CCDC120, GADD45G, ACADL, MYH9, ABHD17C, CD69, VPS25, ERLN, UBL4A, FAM107B, CNPPD1, MIGA2, SHARPIN,
TMC7, ZFPL1, CCDC93, CLN3, NSMCE1, EMD, MRPS10, GPN1, SIPA1L3, FMNL2, OGFRL1, PIK3R1, NDUFAF6, C2CD2, DDIT3, OR2J2, UBE2J1, RABEP2, TGFBRAP1, EOLA2, PLEKHM2, SMARCA2, PIGM, LINC00485, BID,
BOLA1, ACSF2, ST8SIA1, SLC10A3, IGFALS, LINC01555, ARRDC1, BNIP2, WIPI2, PRPF6, PHACTR2, WDR53, CD55, NR1H2, KCNV1, LRRTM1, SLC19A2, F8, LUM, MRGPRX3, AP5Z1, PUS3, OPN3, GPR17, SRA1,
PDP1, ENKD1, TEAD3, NLRX1, PCDHB11, COL21A1, PDE6D, BRME1, RNASET2, CARHSP1, MED10, C1GALT1, ZMAT5, CSK, POLR3C, MAP4K4, LAMC1, TNIP1, ARHGAP15, TNIP2, LTO1, FUT8, SUMO3, ZNF408, BCAP31,
P2RY1, TMEM258, CPZ, SLC49A3, DENND1B, HLA-DQA1, MAP3K5, ZNRD2, MAP3K3, MRPL58, MMRN2, UCKL1, KIF21A, ROPN1, PALS2, FBXL6, YJU2, PRKAG2, UXT, SP8, KRTCAP2, PITPNC1, YIPF3, RELT, CHML,
GTF2A2, NUBP1, FBXW4P1, AAR2, NFKBIZ, FPGS, PTRH1, EXOSC1, ADAMTS16, PHAF1, PACS1, JMJD8, DMAP1, JAK1, ZNF282, NSMCE2, GLUD2, SAP30BP, ARHGEF2, LMAN2, WWC3, RP1, TNS3, FRK

Gene list: KYM1
cell line derived from soft_tissue (Cancer Cell Line Encyclopedia)
